Organism: Homo sapiens
Source: Enrichr library PhenGenI Association 2021
Set type: genes mapped to variants associated with a trait
Resource: https://www.ncbi.nlm.nih.gov/gap/phegeni

Genes (22):
- BAK1 (BCL2 antagonist/killer 1)
- BNIP3P27 (BCL2 interacting protein 3 pseudogene 27)
- CAPN11 (calpain 11)
- CAPZA3 (capping actin protein of muscle Z-line subunit alpha 3)
- ILRUN (inflammation and lipid regulator with UBA-like and NBR1-like domains)
- ISX (intestine specific homeobox)
- KAZN (kazrin, periplakin interacting protein)
- LARGE-AS1 (LARGE antisense RNA 1)
- MITF (melanocyte inducing transcription factor)
- NRG1 (neuregulin 1)
- PDGFRL (platelet derived growth factor receptor like)
- PLA2G4F (phospholipase A2 group IVF)
- RPL7P6 (ribosomal protein L7 pseudogene 6)
- SLC29A1 (solute carrier family 29 member 1 (Augustine blood group))
- SLCO1B1 (solute carrier organic anion transporter family member 1B1)
- SPRED1 (sprouty related EVH1 domain containing 1)
- SPTB (spectrin beta, erythrocytic)
- SYT9 (synaptotagmin 9)
- TIAM1 (TIAM Rac1 associated GEF 1)
- TMCO5A (transmembrane and coiled-coil domains 5A)
- ZBTB9 (zinc finger and BTB domain containing 9)
- ZNF208 (zinc finger protein 208)

Gene list: Chagas Cardiomyopathy
